GO term: O-acetyl-ADP-ribose deacetylase activity
Species: Xenopus laevis
Database: Gene Ontology annotations
Description: Catalysis of the reaction O-acetyl-ADP-ribose + H2O = ADP-ribose + acetate. Removes the acetyl group from either the 2'' or 3'' position of O-acetyl-ADP-ribose.
Identifier: GO:0061463
Parent terms: is a deacetylase activity; is a carboxylic ester hydrolase activity
Aspect: molecular function
Evidence codes: IEA electronic annotation

Genes annotated directly (1):
- macrod2.S (MACRO domain containing 2 S homeolog): enables, IEA
